GO term: social behavior
Species: Drosophila melanogaster
Database: Gene Ontology annotations
Description: Behavior directed towards society, or taking place between members of the same species. Occurs predominantly, or only, in individuals that are part of a group.
Identifier: GO:0035176
Synonyms: social behaviour
Parent terms: is a behavior; is a biological process involved in intraspecies interaction between organisms
Child terms with annotated genes: G protein-coupled receptor signaling pathway involved in social behavior (1)
Aspect: biological process
Evidence codes: IMP mutant phenotype; ISS sequence or structural similarity

Genes annotated directly (6):
- CG13192 (uncharacterized protein): involved in, ISS
- Fmr1 (Fragile X messenger ribonucleoprotein 1): involved in, IMP PMID:20519966
- Mid1 (Mid1): involved in, IMP PMID:24639627
- na (narrow abdomen): involved in, IMP PMID:24639627
- Nlg2 (Neuroligin 2): involved in, IMP PMID:23792025
- NPF (neuropeptide F): involved in, IMP PMID:10499420

Further genes annotated to more specific terms (1):
Oamb
